# POGK (pogo transposable element derived with KRAB domain)

Organism: Homo sapiens
Source: ChEA3 tissue library, fibroblast
Content: genes co-expressed with the factor in samples of this tissue

Co-expressed genes (300):
TBC1D4, NUFIP2, DCAF1, FEM1B, DDX17, BRD2, WDR82, CDC25A, CRKL, DHX9, NUP153, SMCR8, XPO1, RBM12, CAMSAP1, NSD1, RP11-385J1.3, HERC2P10, FOXK2, PANK3, ZNF768, UBE3C, HNRNPU, RP11-403I13.10, NUP205,
CASC3, ATF4, CHD8, RBM22P3, SERBP1, SSRP1, KDM5C, MAZ, AFDN, BCOR, TCF20, SF3B3, GOLGA2P7, IPO7, MTOR, RFWD3, CHD4, HNRNPK, SMG5, NUP98, SETDB1, EEF2, YBX1, CPSF7, HIRA,
TASOR2, HTT, CDK13, MED13, SCAF8, ZNF24, BTAF1, PIP5K1A, STRN, HEATR1, NCKAP1, RPRD1A, RRP1B, FAM53C, CELF1, PRKDC, PRRC2A, PDS5A, DDX6, RNF40, RPL4, RBM12B, ZNF592, ANAPC1, CSTF2T,
YOD1, FAM199X, PLCG1, STK24, KRT18P6, UBR5, CKAP5, ZNF609, DENND11, USP1, EIF4B, CERS6, DIPK1B, URB1, UBA2, CNOT1, ZNF687, CDK12, MCL1, TRAPPC10, RP1-224A6.8, GPR27, DICER1, VARS2, DAQB-331I12.15,
SMARCD1, GTPBP1, EIF3A, RANBP2, SMG1, HUWE1, PAFAH1B1, DYRK1A, DHFR, SP1, PELP1, USP24, NEMP1, DIP2B, PTPN11, SENP3, PURB, RLIM, HNRNPA1P2, DYNC1H1, LRBA, RP4-633I8.3, ELMO2P1, KHSRP, POLR1A,
CSDE1, ILF3, SUGP2, DDX21, DUSP15, ZXDC, AHCTF1, ZNF664, GTF3C1, TAF4B, MDC1, TOMM20, SLAIN1, XPO5, WAPL, ATXN1L, IPO9, MAPK1, PARP1, HNRNPUL1, IPO5, NUP133, PPP1R8, PBX2, RIF1,
TRRAP, PATZ1, TICRR, UBQLN1, CAD, TOPBP1, MCM4, ICE1, SNRNP200, FBXL19, PPP4R2, PRRC2B, BIRC6, PIK3R4, ZBTB5, BLTP2, ADAR, AFF4, RAD23B, TAF5L, AGFG1, EIF4G1, ZNF282, KHDRBS1, NR2C2,
LARP1, CLTC, AP1G1, MCMBP, CDC7, REPS1, YWHAG, MAML1, KDM1A, EIF4H, BCL7A, BRPF1, AP3D1, GCNT7, ZNF711, BRD1, ZZEF1, GTF3C4, ZFP91, SF3B2, RCC2, FAM168B, AKAP17A, HDGF, MEX3C,
TOP2B, CANX, SMCHD1, GTF2I, USP9X, JOSD1, MATR3, KIF1B, BARHL2, PPP1R26, ACIN1, AC007312.3, SF3A1, PYGO2, CSNK1E, SMARCA5, RPS2, FAM53B, HIPK1, TRIP12, ARPP19, CMTM4, ZBED4, AMBRA1, NOTCH2,
GNB1, UBN1, PRPF8, POU4F1, EP300, ARRB2, SBF1, MED22, ANP32A, CAMSAP2, PCNX1, NUP188, WAC, ALMS1, ARHGAP35, NSD2, UBP1, UBR4, ETF1, WDFY3, SP3, EXO1, PPP1R15B, HNRNPL, MECP2,
CDK16, PDCD11, AMOT, HEY1, AEN, RLF, TNPO1, TMPO, TAOK1, NUCLEOLIN, TP53BP2, LIG3, ADAM22, CELSR3, GATAD2A, AMER1, EWSR1, PUM1, HS6ST2, ZNF703, ZNF646, EPB41, WRNIP1, U2SURP, STRN4,
RBM15B, CAPRIN1, SRCAP, KHNYN, SRSF1, RADX, DHX30, DDX23, MIB1, XPO7, CCDC85C, SP4, NOP9, GRK3, WDR6, MARK2, MBTD1, BCLAF1, CHML, FIGN, HNRNPA3, RBBP6, ZNF777, WNK1, JPT2
